# T cell mediated cytotoxicity

Organism: Homo sapiens
Source: Harmonizome dataset GO Biological Process Annotations 2023
Set type: biological process
Association: gene-biological process associations from curated gene annotations
Measurement: association by literature curation

The directed killing of a target cell by a T cell through the release of granules containing cytotoxic mediators or through the engagement of death receptors. (Gene Ontology, GO_0001913)

Genes (9):
- CADM1 (cell adhesion molecule 1)
- CRTAM (cytotoxic and regulatory T cell molecule)
- CTSH (cathepsin H)
- EMP2 (epithelial membrane protein 2)
- HLA-A (major histocompatibility complex, class I, A)
- MICA (MHC class I polypeptide-related sequence A)
- PRF1 (perforin 1)
- TRA (T cell receptor alpha locus)
- TRB (T cell receptor beta locus)

Link: http://amigo.geneontology.org/amigo/term/GO_0001913
